purvalanol A TTD 00010395
Homo sapiens, Enrichr library DSigDB

Set type: genes related to a drug: targets, kinase assay hits, perturbation signatures and literature links
Resource: http://tanlab.ucdenver.edu/DSigDB/DSigDBv1.0/

Genes (19):
- CCNA2 (cyclin A2)
- CDK1 (cyclin dependent kinase 1)
- CDK2 (cyclin dependent kinase 2)
- CLK3 (CDC like kinase 3)
- CSNK1G2 (casein kinase 1 gamma 2)
- CYP1A2 (cytochrome P450 family 1 subfamily A member 2)
- CYP2C9 (cytochrome P450 family 2 subfamily C member 9)
- CYP3A4 (cytochrome P450 family 3 subfamily A member 4)
- HIF1A (hypoxia inducible factor 1 subunit alpha)
- HSD17B10 (hydroxysteroid 17-beta dehydrogenase 10)
- JAK2 (Janus kinase 2)
- PAK4 (p21 (RAC1) activated kinase 4)
- PAK5 (p21 (RAC1) activated kinase 5)
- PAK6 (p21 (RAC1) activated kinase 6)
- PCNA (proliferating cell nuclear antigen)
- SRC (SRC proto-oncogene, non-receptor tyrosine kinase)
- STAT6 (signal transducer and activator of transcription 6)
- STK16 (serine/threonine kinase 16)
- TDP1 (tyrosyl-DNA phosphodiesterase 1)
